# Phthisis bulbi

Organism: Homo sapiens
Source: Human Phenotype Ontology gene annotations

Atrophy of the eyeball with blindness and decreased intraocular pressure due to end-stage intraocular disease.

Genes with this phenotype in their diseases (19):
- SMC1A (structural maintenance of chromosomes 1A): Cornelia de Lange syndrome (ORPHA:199, frequent)
- FZD4 (frizzled class receptor 4): Persistent hyperplastic primary vitreous (ORPHA:91495, occasional)
- LRP5 (LDL receptor related protein 5): osteoporosis-pseudoglioma syndrome (OMIM:259770)
- MARK3 (microtubule affinity regulating kinase 3): visual impairment and progressive phthisis bulbi (OMIM:618283, 3/3)
- HDAC8 (histone deacetylase 8): Cornelia de Lange syndrome (ORPHA:199, frequent)
- SMC3 (structural maintenance of chromosomes 3): Cornelia de Lange syndrome (ORPHA:199, frequent)
- BCOR (BCL6 corepressor): microphthalmia, syndromic 2 (OMIM:300166, occasional)
- FOXE3 (forkhead box E3): Congenital primary aphakia (ORPHA:83461, occasional)
- LIM2 (lens intrinsic membrane protein 2): cataract 19 multiple types (OMIM:615277, 2/11)
- BRD4 (bromodomain containing 4): Cornelia de Lange syndrome (ORPHA:199, frequent)
- MAU2 (MAU2 sister chromatid cohesion factor): Cornelia de Lange syndrome (ORPHA:199, frequent)
- HMX1 (H6 family homeobox 1): oculoauricular syndrome (OMIM:612109, 1/3)
- CDH11 (cadherin 11): Elsahy-Waters syndrome (OMIM:211380, 1/2)
- COL18A1 (collagen type XVIII alpha 1 chain): Knobloch syndrome 1 (OMIM:267750)
- NIPBL (NIPBL cohesin loading factor): Cornelia de Lange syndrome (ORPHA:199, frequent)
- TMEM53 (transmembrane protein 53): craniotubular dysplasia, Ikegawa type (OMIM:619727, 1/5)
- ATOH7 (atonal bHLH transcription factor 7): persistent hyperplastic primary vitreous, autosomal recessive (OMIM:221900); Persistent hyperplastic primary vitreous (ORPHA:91495, occasional)
- NDP (norrin cystine knot growth factor NDP): Persistent hyperplastic primary vitreous (ORPHA:91495, occasional)
- RAD21 (RAD21 cohesin complex component): Cornelia de Lange syndrome (ORPHA:199, frequent)

Identifier: HP:0000667
Parent terms: is a Abnormal eye morphology
